Gene list: Congenital adrenal hyperplasia
Species: Homo sapiens
Database: Enrichr library Rare Diseases AutoRIF ARCHS4 Predictions
Set type: genes associated with a disease
Resource: https://amp.pharm.mssm.edu/geneshot/

Genes (200):
HPR, BHMT2, APOA5, REEP6, ALB, ADH1A, F13B, SULT2A1, SERPINA1, NAGLU, CES2, ENTPD5, ANGPTL3, OTC, CES1, ALDH3A2, KCNQ1, C4B, AMDHD1, MBL2, SLC38A3, FGG, TF, SLC2A2, ADH6,
SEMA4G, RP4-608O15.3, AFM, SELENOP, TMBIM1, MLXIPL, ITIH1, CFH, VTN, TDO2, MTND4P20, RP5-966M1.6, FTCD, ACADVL, AKR1C4, RBP4, STAR, C8A, IL13RA1, LRP5, OAF, C1RL, KNG1, NR1I2, RXRA,
CYP11A1, ABCB4, ASL, ALDH4A1, CPB2, AADAC, FMO5, UGT2B7, SDF4, NUCB1, POR, HNF4A, PC, ASGR2, F7, PCYT2, PCSK6, FGB, ITIH3, CFHR5, ITIH2, CYP4F2, TST, EPHX1, CYP2D6,
CYP4F12, C2, F9, ORM2, C8B, MOGS, C4BPA, HGFAC, SLCO1B1, APOH, ACOX2, TMPRSS6, CYP2E1, C9, C6, SCARB1, SERPINF2, CYP17A1, NR5A1, CYP8B1, SERPINA4, F11, F5, NR1H4, SAA4,
C5, PRODH2, INHBC, CFB, SERPINA5, RGN, CYP2A6, SLC22A7, ACSM2B, SERPIND1, APCS, A1CF, AGXT, MGAT4B, AGFG2, GAA, C1S, CFI, CYP2C8, APOC3, FGL1, SLC38A10, BAAT, HPN, PON1,
FGA, TMT1A, MTARC2, GLUD1, CYP2C9, PCK1, ACSM5, RRBP1, C3P1, ADH1B, UGT2B10, PROC, OSGIN1, MST1, CYP4A11, APOC4-APOC2, GJB1, APOC1, C4A, PLG, ACOT12, HSD17B6, SERPINF1, ARHGEF10L, APOC2,
AGT, G6PC1, GRINA, HAO1, DPYS, ARG1, HRG, ABCG8, TMEM127, SEPHS2, ITIH4, HGD, MAT1A, TMEM37, C3, H6PD, PCK2, UGT1A4, UGT2B4, GLYCTK, AMBP, SLC25A47, ATRN, CFHR2, CYP2C18,
ADH1C, HPX, PAH, CYP27A1, MST1P2, SLC22A1, F2, HPD, SERPINC1, SLC28A1, ANG, GNS, AOX1, ACAA1, MAOB, HP, GSTA1, SEC16B, A2M, KHNYN, CERS2, PLGLB2, SLC39A14, ORM1, GYS2
